# MYRF (myelin regulatory factor)

Organism: Homo sapiens
Source: TransmiR v3, ChIP-seq

Level 1: binding at a predicted promoter (21):
- hsa-mir-10396b
- hsa-mir-10401
- hsa-mir-12136
- hsa-mir-3193
- hsa-mir-330
- hsa-mir-3529
- hsa-mir-3648-1
- hsa-mir-3660
- hsa-mir-422a
- hsa-mir-4492
- hsa-mir-4793
- hsa-mir-4802
- hsa-mir-5699
- hsa-mir-6724-1
- hsa-mir-6724-2
- hsa-mir-6724-3
- hsa-mir-6724-4
- hsa-mir-6859-2
- hsa-mir-6876
- hsa-mir-7-3
- hsa-mir-9898

Level 2: binding at a promoter supported by high-throughput data (4):
hsa-mir-562, hsa-mir-1253, hsa-mir-3680-1, hsa-mir-4485
